C6orf120 (Homo sapiens): relations recorded in curated interaction databases

C6orf120 interacts with ADAM2 (IntAct/BioGRID) [PMID 28514442, 33961781]; B3GNT3 (IntAct/BioGRID) [PMID 26186194, 28514442, 33961781]; BRICD5 (BioGRID) [PMID 33961781]; C1QB (BioGRID) [PMID 26186194]; CANX (BioGRID) [PMID 35271311]; CCNF (BioGRID) [PMID 36114006]; CD55 (BioGRID) [PMID 26186194]; CHRNA4 (BioGRID) [PMID 33961781]; CLUAP1 (BioGRID) [PMID 29615496]; DUSP3 (BioGRID) [PMID 33961781]; EGFR (BioGRID) [PMID 24797263]; ERLIN1 (IntAct/BioGRID) [PMID 28514442, 33961781]; GOLT1B (IntAct/BioGRID) [PMID 26496610]; NTRK3 (IntAct/BioGRID) [PMID 28514442, 33961781]; RAB7A (IntAct/BioGRID) [PMID 26496610]; RELL2 (IntAct/BioGRID) [PMID 28514442, 33961781]; RIC3 (BioGRID) [PMID 26186194]; RIGI (BioGRID) [PMID 32513696]; RIPK2 (IntAct/BioGRID) [PMID 32707033]; RNF170 (BioGRID) [PMID 32614325]; RNF185 (BioGRID) [PMID 32614325]; RNF4 (BioGRID) [PMID 29180619]; SCGB1D4 (IntAct/BioGRID) [PMID 28514442, 33961781]; SPRTN (BioGRID) [PMID 33567341]; SRPRB (IntAct/BioGRID) [PMID 26186194, 28514442, 33961781].
C6orf120 interacts with ST3GAL1 (IntAct/BioGRID) [PMID 28514442, 33961781]; ST3GAL3 (BioGRID) [PMID 33961781]; TMPRSS11B (IntAct/BioGRID) [PMID 28514442]; TNFRSF1B (BioGRID) [PMID 33961781]; YTHDC1 (BioGRID) [PMID 34048709].